Set: sb203580
Species: Homo sapiens
Database: Harmonizome dataset Phosphosite Textmining Biological Term Annotations
Set type: biological term
Association: protein-biological term associations by occurrence of biological term in abstracts of publications describing phosphosite on protein
Measurement: association by text-mining

Genes (80):
STMN1, MAPK8, NFKBIA, OPRK1, NR3C1, RAF1, PXN, MAP2K1, KDR, DDIT3, JDP2, MKNK2, NCF1, ALOX5, EGFR, ELK1, MZF1, LSP1, GSK3B, MAPKAPK2, RPS6KA3, CAV1, SRC, NOS3, PRKCA,
CHEK1, CRYAB, KRT8, PRKCB, CREB1, CHUK, PRKCD, CHEK2, H3-3A, MAPK1, GSK3A, MAPK12, STAT6, JUN, KCNJ3, PTK2, LYN, AKT2, INSR, MAPK3, MAP2K4, BCL2, ESR1, RELA, RPS6KA1,
IKBKB, CFL1, TP53, HSPB1, AKT1, BAD, STAT3, ADAM17, MAPK14, EIF4EBP1, PRKAA1, CDKN1A, GJA1, FOXO1, AHR, VIM, STAT1, ELAVL1, LIMK1, TAB1, RPS6KA5, S100A9, RNF2, MAPKAPK3, DAXX,
MITF, HPSE, MAP3K7, STAT5A, ATF2
